# TYK2

Organism: Homo sapiens
Source: Harmonizome dataset MSigDB Cancer Gene Co-expression Modules
Set type: co-expressed gene
Association: gene-gene associations by co-expression of genes across collections of microarray samples
Measurement: gene expression by microarray or RNA-seq

tyrosine kinase 2. This gene encodes a member of the tyrosine kinase and, more specifically, the Janus kinases (JAKs) protein families. This protein associates with the cytoplasmic domain of type I and type II cytokine receptors and promulgate cytokine signals by phosphorylating receptor subunits. It is also component of both the type I and type III interferon signaling pathways. As such, it may play a role in anti-viral immunity. A mutation in this gene has been associated with hyperimmunoglobulin E syndrome (HIES) - a primary immunodeficiency characterized by elevated serum immunoglobulin E. [provided by RefSeq, Jul 2008] (NCBI Entrez Gene Database, 7297)

Genes (33):
EIF1, ARPC1B, LRRFIP1, USP3, PAK2, ARHGDIB, HEATR3, LCP1, PSMB10, FAM120A, MOB1A, CHD1, CORO7, CORO1A, PAPOLA, ACTR2, MANBA, CDV3, ARHGAP4, TYK2, ADPGK, BNIP2, ELF4, DDX5, CYBC1,
STAT6, PHF21A, DOCK2, GRK6, NCKAP1L, GDI2, HCLS1, DDX3X

Link: http://www.broadinstitute.org/gsea/msigdb/cards/GNF2_TYK2
